Organism: Candida albicans SC5314
Source: Gene Ontology annotations
Aspect: cellular component
Evidence codes: IEA electronic annotation

Genes annotated directly (2):
- KAR3 (Kar3p): located in, IEA
- CAALFM_C111250WA (microtubule-binding protein): located in, IEA

Further genes annotated to more specific terms (2):
- KIP3 (tubulin-dependent ATPase)
- CAALFM_C307770CA (uncharacterized protein)

GO term: astral microtubule
Any of the spindle microtubules that radiate in all directions from the spindle poles and are thought to contribute to the forces that separate the poles and position them in relation to the rest of the cell.
Identifier: GO:0000235
Parent terms: is a spindle microtubule; is a cytoplasmic microtubule; part of aster
Child terms with annotated genes: mitotic spindle astral microtubule (3)
